RP11-159D12.2
Homo sapiens, miEAA, NPInter mature

microRNAs (41):
hsa-miR-1224-3p, hsa-miR-543, hsa-miR-132-3p, hsa-miR-3129-5p, hsa-miR-338-3p, hsa-miR-377-3p, hsa-miR-199b-5p, hsa-miR-204-3p, hsa-miR-342-3p, hsa-miR-3139, hsa-miR-330-3p, hsa-miR-708-3p, hsa-miR-1197, hsa-miR-493-5p, hsa-miR-760, hsa-miR-208b-3p, hsa-miR-205-5p, hsa-miR-214-5p, hsa-miR-215-5p, hsa-miR-29b-2-5p, hsa-miR-211-3p, hsa-miR-449a, hsa-miR-212-5p, hsa-miR-199a-5p, hsa-miR-34c-5p,
hsa-miR-208a-3p, hsa-miR-224-5p, hsa-miR-376c-3p, hsa-miR-34a-3p, hsa-miR-670-5p, hsa-miR-499a-3p, hsa-miR-29a-5p, hsa-miR-6866-3p, hsa-miR-299-3p, hsa-miR-28-3p, hsa-miR-192-3p, hsa-miR-136-3p, hsa-miR-449b-3p, hsa-miR-6835-3p, hsa-miR-133b, hsa-miR-188-3p
